# Griscelli syndrome type 3

Organism: Homo sapiens
Source: GenCC gene-disease validity submissions

Genes (2):
- MLPH (melanophilin): strong (autosomal recessive, Labcorp Genetics (formerly Invitae)) PMID:11504925 PMID:12861011; supportive (autosomal recessive, Orphanet); strong (autosomal recessive, PanelApp Australia) PMID:12897212 PMID:31721180
- MYO5A (myosin VA): supportive (autosomal recessive, Orphanet) PMID:12897212

Identifier: MONDO:0012220
